transferase activity
Candida dubliniensis CD36, Gene Ontology annotations

Catalysis of the transfer of a group, e.g. a methyl group, glycosyl group, acyl group, phosphorus-containing, or other groups, from one compound (generally regarded as the donor) to another compound (generally regarded as the acceptor). Transferase is the systematic name for any enzyme of EC class 2.

Identifier: GO:0016740
Parent terms: is a catalytic activity
Child terms with annotated genes: transferase activity, transferring one-carbon groups (54); acyltransferase activity (89); glycosyltransferase activity (64); transferase activity, transferring alkyl or aryl (other than methyl) groups (23); transferase activity, transferring nitrogenous groups (11); transferase activity, transferring phosphorus-containing groups (177); transferase activity, transferring sulphur-containing groups (5)
Aspect: molecular function
Further genes annotated only to more specific terms: 422
Evidence codes: IEA electronic annotation

Genes annotated directly: enables, IEA (8):
CD36_13300, CD36_80410, FAS1, HEM1, HIS5, MCD4, MCT1, TPT1
